PMC9538974-JCB 202111137 TableS3.xlsx-AD16 EX527 Down Genes GO BP-Unnamed 118
Homo sapiens, Enrichr library Rummagene signatures

Study: PMC9538974
Set type: gene sets mined from supplementary tables of open-access papers
Resource: https://rummagene.com/

Labelled down (10):
PTPRF, CCAR1, USP11, EPB41L4B, BTD, NMB, WWC1, RASL11B, GOLM1, ANGPT2
